Gene set: GOBP_VITAMIN_D3_BIOSYNTHETIC_PROCESS
Species: Homo sapiens
Database: MSigDB 2026.2.Hs, GO biological process
Description: vitamin D3 biosynthetic process
Exact source: GO:1901755

Members (5):
- CYP24A1 (cytochrome P450 family 24 subfamily A member 1)
- CYP27A1 (cytochrome P450 family 27 subfamily A member 1)
- CYP27B1 (cytochrome P450 family 27 subfamily B member 1)
- CYP2R1 (cytochrome P450 family 2 subfamily R member 1)
- CYP3A4 (cytochrome P450 family 3 subfamily A member 4)
